Gene set: prpf31
Organism: Homo sapiens
Source: Harmonizome dataset GeneRIF Biological Term Annotations
Set type: biological term
Association: gene-biological term associations from literature-supported statements describing functions of genes
Measurement: association by literature curation
pre-mRNA processing factor 31. This gene encodes a component of the spliceosome complex and is one of several retinitis pigmentosa-causing genes. When the gene product is added to the spliceosome complex, activation occurs.[provided by RefSeq, Jan 2009] (NCBI Entrez Gene Database, 26121)

Genes (10):
CNOT3 IMPDH1 PRPF3 PRPF31 PRPF8 PRPH2 RHO RP1 RPGR TFPT
